RNA-directed RNA polymerase activity
Homo sapiens, Gene Ontology annotations

Catalysis of the reaction: nucleoside triphosphate + RNA(n) = diphosphate + RNA(n+1); uses an RNA template, i.e. the catalysis of RNA-template-directed extension of the 3'-end of an RNA strand by one nucleotide at a time.

Identifier: GO:0003968
Synonyms: RdRP activity; RNA nucleotidyltransferase (RNA-directed) activity; RNA-dependent RNA polymerase activity; RNA-dependent RNA replicase activity; RNA-directed 5'-3' RNA polymerase activity
Parent terms: is a 5'-3' RNA polymerase activity
Aspect: molecular function
Evidence codes: IDA direct assay; IEA electronic annotation

Genes annotated directly (4):
- POLR2A (RNA polymerase II subunit A): enables, IDA PMID:23395899; IEA
- POLR2B (RNA polymerase II subunit B): enables, IDA PMID:23395899; IEA
- RMRP (RNA component of mitochondrial RNA processing endoribonuclease): contributes to, IDA PMID:19701182
- TERT (telomerase reverse transcriptase): enables, IDA (has input RNAcentral:URS000075C8FA_9606) PMID:19701182

Complexes and other annotated entities (1):
- TERT-RMRP complex: enables, IDA PMID:19701182
